Microglial cell:Undefined
Homo sapiens, Enrichr library CellMarker Augmented 2021

Set type: marker genes of a cell type
Resource: http://biocc.hrbmu.edu.cn/CellMarker/

Genes (10):
ADGRE1, AIF1, C5AR1, CD40, CD68, CX3CR1, ITGAM, P2RX7, P2RY12, PTPRC
